# glycerophospholipid metabolic process

Organism: Caenorhabditis elegans
Source: Gene Ontology annotations
Aspect: biological process
Evidence codes: IBA biological aspect of ancestor; IEA electronic annotation

The chemical reactions and pathways involving glycerophospholipids, any derivative of glycerophosphate that contains at least one O-acyl, O-alkyl, or O-alkenyl group attached to the glycerol residue.

Genes annotated directly (3):
- figo-1 (SAC domain-containing protein): involved in, IEA
- ppk-3 (1-phosphatidylinositol-3-phosphate 5-kinase): involved in, IEA
- acl-6 (Phospholipid/glycerol acyltransferase domain-containing protein;putative glycerol-3-phosphate acyltransferase, mitochondrial): involved in, IBA

Further genes annotated to more specific terms (125):
- bus-24 (Post-GPI attachment to proteins factor 2-like)
- cka-2 (Choline kinase A2)
- pll-1 (Phosphoinositide phospholipase C)
- F35C11.4 (uncharacterized protein)
- pssy-1 (Phosphatidylserine synthase)
- abhd-12 (Serine aminopeptidase S33 domain-containing protein)
- acl-14 (Phospholipid/glycerol acyltransferase domain-containing protein)
- cept-2 (diacylglycerol cholinephosphotransferase)
- acl-8 (Phospholipid/glycerol acyltransferase domain-containing protein)
- gpcp-2 (Putative glycerophosphocholine phosphodiesterase GPCPD1 homolog 2)
- Y71F9B.2 (Phosphatidate cytidylyltransferase, mitochondrial)
- nte-2 (Putative patatin-like phospholipase domain-containing protein M110.7)
- pigv-1 (GPI mannosyltransferase pigv-1)
- piga-1 (PIGA GPI anchor biosynthesis domain-containing protein)
- lid-1 (AB hydrolase-1 domain-containing protein;Abhydrolase domain-containing protein lid-1)
- plc-1 (1-phosphatidylinositol 4,5-bisphosphate phosphodiesterase epsilon-1;Phosphoinositide phospholipase C)
- nte-1 (Patatin-like phospholipase domain-containing protein ZK370.4)
- mtm-3 (Phosphatidylinositol-3,5-bisphosphate 3-phosphatase MTMR3)
- ttc-7 (TPR_REGION domain-containing protein;Tetratricopeptide repeat protein 7 N-terminal domain-containing protein)
- sac-2 (Inositol phosphatase domain-containing protein;SAC domain-containing protein)
- acl-3 (Tafazzin family protein)
- abhd-5.2 (Abhydrolase domain-containing protein abhd-5.2)
- mtm-1 (Phosphatidylinositol-3,5-bisphosphate 3-phosphatase mtm-1)
- nape-1 (N-acyl-phosphatidylethanolamine-hydrolyzing phospholipase D 1)
- atl-1 (Serine/threonine-protein kinase ATR;non-specific serine/threonine protein kinase)
- pipp-4P (Phosphatidylinositol-4,5-bisphosphate 4-phosphatase)
- pssy-2 (Phosphatidylserine synthase)
- pigk-1 (Putative GPI-anchor transamidase)
- age-1 (Phosphatidylinositol 3-kinase age-1)
- dgk-5 (Diacylglycerol kinase;Putative diacylglycerol kinase K06A1.6)
- T23G11.7 (HAUS6_N domain-containing protein;Vacuolar protein sorting-associated protein VTA1 homolog)
- Y18H1A.11 (choline-phosphate cytidylyltransferase)
- mboa-6 (Lysophospholipid acyltransferase 5)
- ckb-2 (Choline kinase B2)
- ZK792.7 (Calcineurin-like phosphoesterase domain-containing protein;Inner membrane protein)
- nape-2 (N-acyl-phosphatidylethanolamine-hydrolyzing phospholipase D 2)
- ZC8.6 (Phosphatidylinositol 4-kinase type 2)
- pcyt-2.1 (IstB_IS21 domain-containing protein;ethanolamine-phosphate cytidylyltransferase;uncharacterized protein)
- ocrl-1 (Rho-GAP domain-containing protein)
- acl-13 (Acyltransferase C-terminal domain-containing protein;Phospholipid/glycerol acyltransferase domain-containing protein)
- H32C10.1 (Cat eye syndrome critical region protein 5;Host attachment protein)
- C14B9.3 (uncharacterized protein)
- vps-34 (Phosphatidylinositol 3-kinase catalytic subunit type 3)
- mppe-1 (Metallophosphoesterase 1 homolog)
- pifk-1A (1-phosphatidylinositol 4-kinase;PhosphoInositide Four Kinase (PI-4 Kinase))
- gpcp-1 (Putative glycerophosphocholine phosphodiesterase GPCPD1 homolog 1)
- egl-8 (1-phosphatidylinositol 4,5-bisphosphate phosphodiesterase;1-phosphatidylinositol 4,5-bisphosphate phosphodiesterase beta egl-8;Phosphoinositide phospholipase C)
- pigq-1 (PMT_2 domain-containing protein)
- pigs-1 (GPI transamidase component PIG-S)
- acl-11 (Phospholipid/glycerol acyltransferase domain-containing protein)
- Y34B4A.2 (UV radiation resistance-associated gene protein-like)
- acl-1 (Putative 1-acyl-sn-glycerol-3-phosphate acyltransferase acl-1)
- gpap-1 (Putative inositol monophosphatase 3)
- pgs-1 (CDP-diacylglycerol--glycerol-3-phosphate 3-phosphatidyltransferase)
- R05D11.9 (Sphingomyelin phosphodiesterase 4)
- pigm-1 (GPI alpha-1,4-mannosyltransferase I, catalytic subunit)
- piki-1 (Phosphatidylinositol 3-kinase piki-1)
- ckb-1 (Choline kinase B1)
- ept-1 (EthanolaminePhosphoTransferase 1 homolog)
- cdgs-1 (Phosphatidate cytidylyltransferase)
- pigo-1 (GPI ethanolamine phosphate transferase 3)
- ckc-1 (ethanolamine kinase)
- bus-6 (Phosphatidylinositol-4,5-bisphosphate 4-phosphatase)
- pgap-3 (Post-GPI attachment to proteins factor 3)
- Y38F1A.8 (Serpentine Receptor, class T)
- vacl-14 (Protein VAC14 homolog)
- acl-2 (1-acylglycerol-3-phosphate O-acyltransferase;Putative 1-acyl-sn-glycerol-3-phosphate acyltransferase acl-2)
- cka-1 (Choline/ethanolamine kinase)
- acl-12 (Putative 1-acyl-sn-glycerol-3-phosphate acyltransferase acl-12)
- ckb-4 (Choline/ethanolamine kinase)
- ipp-5 (inositol-polyphosphate 5-phosphatase;putative type I inositol 1,4,5-trisphosphate 5-phosphatase)
- plc-2 (Phosphoinositide phospholipase C)
- arv-1 (Protein ARV)
- mtm-6 (Phosphatidylinositol-3,5-bisphosphate 3-phosphatase MTMR6;phosphatidylinositol-3,5-bisphosphate 3-phosphatase)
- mtm-9 (Myotubularin-related protein 9)
- T20F7.3 (Kinase)
- dgk-3 (putative diacylglycerol kinase 3)
- psd-1 (Phosphatidylserine decarboxylase beta chain)
- pign-1 (GPI ethanolamine phosphate transferase 1)
- ipla-1 (Intracellular phospholipase A1)
- ppk-2 (1-phosphatidylinositol-5-phosphate 4-kinase)
- pigc-1 (Phosphatidylinositol N-acetylglucosaminyltransferase subunit C)
- F37A4.1 (alpha/beta hydrolase)
- bpnt-1 (3'(2'),5'-bisphosphate nucleotidase 1)
- Y48E1B.17 (PIG-P domain-containing protein)
- Y69A2AL.2 (Phospholipase A2)
- pmt-1 (Phosphoethanolamine N-methyltransferase 1)
- F49E8.8 (Phosphatidylinositol-glycan biosynthesis class F protein)
- lfe-2 (Inositol-trisphosphate 3-kinase homolog)
- Y22D7AR.6 (Kinase)
- pigl-1 (N-acetylglucosaminylphosphatidylinositol deacetylase)
- ZK185.4 (Frag1/DRAM/Sfk1)
- crls-1 (Cardiolipin synthase (CMP-forming))
- dgk-4 (Diacylglycerol kinase)
- F30A10.3 (Kinase)
- pmt-2 (Phosphoethanolamine N-methyltransferase 2)
- pigg-1 (GPI ethanolamine phosphate transferase 2;GPI ethanolamine phosphate transferase 2 C-terminal domain-containing protein)
- bus-18 (Lysophosphatidylinositol acyltransferase 10)
- ckb-3 (Putative choline kinase B3)
- inpp-4B (PH domain-containing protein)
- C56A3.8 (Phosphatidylinositol 4-kinase type 2)
- mboa-7 (Membrane-bound acylglycerophosphatidylinositol O-acyltransferase mboa-7)
- pgap-2 (Post-GPI attachment to proteins factor 2)
- sacm-1L (Phosphatidylinositol-3-phosphatase SAC1)
- unc-26 (Synaptojanin)
- pigw-1 (Phosphatidylinositol-glycan biosynthesis class W protein)
- pigu-1 (GPI transamidase component GAB1)
- F49E12.12 (uncharacterized protein)
- ttx-7 (Inositol monophosphatase ttx-7)
- pcyt-2.2 (ethanolamine-phosphate cytidylyltransferase)
- pigb-1 (Mannosyltransferase)
- F36H9.5 (uncharacterized protein)
- pisy-1 (CDP-diacylglycerol--inositol 3-phosphatidyltransferase)
- cept-1 (diacylglycerol cholinephosphotransferase)
- pifk-1B (Phosphatidylinositol 4-kinase beta)
- acl-9 (Phospholipid/glycerol acyltransferase domain-containing protein)
- D1069.3 (COP9 signalosome complex subunit 3;Hyccin)
- pld-1 (Phospholipase)
- ppk-1 (PIPK domain-containing protein)
- plc-3 (1-phosphatidylinositol 4,5-bisphosphate phosphodiesterase gamma plc-3)
- inpp-1 (Inositol polyphosphate-related phosphatase domain-containing protein)
- abhd-5.1 (Abhydrolase domain-containing protein abhd-5.1)
- inpp-5K (Inositol polyphosphate 5-phosphatase)
- pcyt-1 (Putative choline-phosphate cytidylyltransferase;choline-phosphate cytidylyltransferase)
- T23B12.5 (Post-GPI attachment to proteins factor 2)

Identifier: GO:0006650
Synonyms: glycerophospholipid metabolism; phosphoglyceride metabolic process; phosphoglyceride metabolism
Parent terms: is a phospholipid metabolic process; is a glycerolipid metabolic process
Child terms with annotated genes: GPI anchor metabolic process (29); phosphatidylserine metabolic process (5); phosphatidylethanolamine metabolic process (16); CDP-diacylglycerol metabolic process (6); phosphatidylcholine metabolic process (15); phosphatidylglycerol metabolic process (5); phosphatidic acid metabolic process (9); glycerophospholipid biosynthetic process (91); glycerophospholipid catabolic process (7); phosphatidylinositol metabolic process (36); 1-phosphatidyl-1D-myo-inositol 4,5-bisphosphate metabolic process (1)
